Valvular Disease
Homo sapiens, Harmonizome dataset DisGeNET Gene-Disease Associations

Link: https://www.disgenet.org/browser/0/1/0/C3258293
Set type: disease
Association: gene-disease associations curated from genetic association studies
Measurement: genetic association by data aggregation from genome-wide association and other genetic association studies

Genes (10):
- NPPB (natriuretic peptide B)
- TIMP2 (TIMP metallopeptidase inhibitor 2)
- RPS27 (ribosomal protein S27)
- IDUA (alpha-L-iduronidase)
- MPEG1 (macrophage expressed 1)
- MMP9 (matrix metallopeptidase 9)
- TTK (TTK protein kinase)
- MMP2 (matrix metallopeptidase 2)
- TIMP1 (TIMP metallopeptidase inhibitor 1)
- FBN1 (fibrillin 1)
